Organism: Drosophila melanogaster
Source: Alliance of Genome Resources disease annotations
Evidence codes: IEA electronic annotation

Associated genes (1):
- Tes (Testin): implicated via orthology, IEA based on TES (Hsa)

Disease: uterine corpus sarcoma
An uterine corpus cancer that is located in the muscles of the uterus or located in other tissues that support the uterus.
Identifier: DOID:5165
Synonyms: sarcoma of corpus uteri; sarcoma of uterus; uterine sarcoma
Parent terms: is a sarcoma; is a uterine corpus cancer
